PE(20:4(5Z,8Z,11Z,14Z)/20:5(5Z,8Z,11Z,14Z,17Z))
Homo sapiens, Harmonizome dataset HMDB Metabolites of Enzymes

Link: http://www.hmdb.ca/metabolites/HMDB09401
Set type: metabolite
Association: protein-metabolite associations by manual literature curation
Measurement: association by literature curation

Genes (42):
- ABHD4 (abhydrolase domain containing 4, N-acyl phospholipase B)
- ATP10A (ATPase phospholipid transporting 10A (putative))
- ATP10B (ATPase phospholipid transporting 10B (putative))
- ATP10D (ATPase phospholipid transporting 10D (putative))
- ATP11A (ATPase phospholipid transporting 11A)
- ATP11B (ATPase phospholipid transporting 11B (putative))
- ATP11C (ATPase phospholipid transporting 11C (ATP11C blood group))
- ATP8A1 (ATPase phospholipid transporting 8A1)
- ATP8A2 (ATPase phospholipid transporting 8A2)
- ATP8B1 (ATPase phospholipid transporting 8B1)
- ATP8B2 (ATPase phospholipid transporting 8B2)
- ATP8B3 (ATPase phospholipid transporting 8B3)
- ATP8B4 (ATPase phospholipid transporting 8B4 (putative))
- ATP9A (ATPase phospholipid transporting 9A)
- CEPT1 (choline/ethanolamine phosphotransferase 1)
- NAPEPLD (N-acyl phosphatidylethanolamine phospholipase D)
- PEBP1 (phosphatidylethanolamine binding protein 1)
- PEBP4 (phosphatidylethanolamine binding protein 4)
- PEMT (phosphatidylethanolamine N-methyltransferase)
- PISD (phosphatidylserine decarboxylase)
- PLA2G10 (phospholipase A2 group X)
- PLA2G12B (phospholipase A2 group XIIB)
- PLA2G1B (phospholipase A2 group IB)
- PLA2G2D (phospholipase A2 group IID)
- PLA2G2E (phospholipase A2 group IIE)
- PLA2G2F (phospholipase A2 group IIF)
- PLA2G3 (phospholipase A2 group III)
- PLA2G4A (phospholipase A2 group IVA)
- PLA2G4B (phospholipase A2 group IVB)
- PLA2G5 (phospholipase A2 group V)
- PLA2G6 (phospholipase A2 group VI)
- PLD1 (phospholipase D1)
- PLD2 (phospholipase D2)
- PLD3 (phospholipase D family member 3)
- PLD4 (phospholipase D family member 4)
- PLSCR1 (phospholipid scramblase 1)
- PLSCR2 (phospholipid scramblase 2)
- PLSCR3 (phospholipid scramblase 3)
- PLSCR4 (phospholipid scramblase 4)
- PLSCR5 (phospholipid scramblase family member 5)
- PLTP (phospholipid transfer protein)
- SELENOI (selenoprotein I)
